Phenotype: sclera thinning
Species: Mus musculus
Database: Mouse Genome Informatics, Mammalian Phenotype annotations of single-gene genotypes
Description: reduction in the width of the fibrous, outer envelope of the eyeball, the sclera may appear blue as a result of the underlying epithelium showing through
Identifier: MP:0003102
Synonyms: blue sclera
Parent terms: is a abnormal sclera morphology

Genes whose perturbation gives this phenotype (2):
- Fmod (fibromodulin): Fmod<tm1Aol>/Fmod<tm1Aol> PMID:12766039
- Lum (lumican): Lum<tm1Chak>/Lum<tm1Chak> PMID:12766039
